RpoS-1 iModulon
Pseudomonas aeruginosa PAO1, iModulonDB, dataset precise364

Regulator: AlgU or RpoN
Function: General stress response
Category: Stress Response
Overlap with the known regulon: precision 14%, recall 46%
Method: independent component analysis of an RNA expression compendium
Expression variance explained: 1.51%

Member genes:
- PA0038: hypothetical protein [Function unknown]
- osmC (PA0059): osmotically inducible protein OsmC [Post-translational modification, protein turnover,and chaperones]
- PA0060: hypothetical protein [Function unknown]
- PA0062: hypothetical protein
- pcaT (PA0229): dicarboxylic acid transporter PcaT [Amino acid transport and metabolism]
- pcaD (PA0231): 3-oxoadipate enol-lactonase [Function unknown]
- PA0329: hypothetical protein [Function unknown]
- PA0354: hypothetical protein [Translation, ribosomal structure and biogenesis]
- pfpI (PA0355): protease PfpI [Function unknown]
- PA0460: hypothetical protein [Function unknown]
- PA0462: hypothetical protein [Post-translational modification, protein turnover,and chaperones]
- PA0489: phosphoribosyl transferase [Function unknown]
- PA0490: hypothetical protein [Function unknown]
- PA0536: hypothetical protein [Function unknown]
- PA0537: hypothetical protein [Function unknown]
- PA0543: hypothetical protein [Secondary metabolites biosynthesis, transport, and catabolism]
- PA0553: hypothetical protein
- PA0567: hypothetical protein [Function unknown]
- PA0588: hypothetical protein [Signal transduction mechanisms]
- PA0736a: hypothetical protein
- PA0737: hypothetical protein
- algU (PA0762): RNA polymerase sigma factor AlgU [Transcription]
- mucA (PA0763): sigma factor AlgU negative regulator MucA [Signal transduction mechanisms]
- mucB (PA0764): sigma factor AlgU regulator MucB [Signal transduction mechanisms]
- mucC (PA0765): positive regulator for alginate biosynthesis MucC [Signal transduction mechanisms]
- mucD (PA0766): serine protease MucD [Cell wall/membrane/envelope biogenesis]
- PA0833: hypothetical protein [Cell wall/membrane/envelope biogenesis]
- plcR (PA0843): phospholipase C accessory protein PlcR
- PA0853: oxidoreductase [Function unknown]
- fumC2 (PA0854): fumarate hydratase [Energy production and conversion]
- PA0920: hypothetical protein [Function unknown]
- PA0962: DNA-binding stress protein [Inorganic ion transport and metabolism]
- PA1111: hypothetical protein
- PA1114: hypothetical protein [Carbohydrate transport and metabolism]
- PA1242: hypothetical protein [Post-translational modification, protein turnover,and chaperones]
- PA1243: sensor/response regulator hybrid protein [Signal transduction mechanisms]
- PA1323: hypothetical protein [Signal transduction mechanisms]
- PA1324: hypothetical protein
- PA1404: hypothetical protein
- PA1407: hypothetical protein [Translation, ribosomal structure and biogenesis]
- PA1408: hypothetical protein [Cell wall/membrane/envelope biogenesis]
- PA1471: hypothetical protein
- acnA (PA1562): aconitate hydratase [Energy production and conversion]
- PA1592: hypothetical protein
- PA1605: hypothetical protein [Function unknown]
- PA1606: hypothetical protein [Function unknown]
- PA1625: hypothetical protein [Function unknown]
- PA1680: hypothetical protein [Function unknown]
- PA1745: hypothetical protein
- PA1797a: hypothetical protein
- PA1870: hypothetical protein
- PA1889: hypothetical protein
- PA1921: hypothetical protein [Secondary metabolites biosynthesis, transport, and catabolism]
- pqqA (PA1985): coenzyme PQQ synthesis protein A
- PA2021: hypothetical protein [Function unknown]
- PA2022: UDP-glucose 6-dehydrogenase [Cell wall/membrane/envelope biogenesis]
- galU (PA2023): UTP-glucose-1-phosphate uridylyltransferase [Cell wall/membrane/envelope biogenesis]
- PA2107: hypothetical protein
- PA2134: hypothetical protein [Function unknown]
- PA2143: hypothetical protein [Function unknown]
- PA2148: hypothetical protein [Function unknown]
- PA2149: hypothetical protein
- PA2150: non-homologous end joining protein Ku [Replication, recombination and repair]
- PA2151: alpha-1,4-glucan:maltose-1-phosphate maltosyltransferase [Carbohydrate transport and metabolism]
- glgB (PA2153): 1,4-alpha-glucan branching protein GlgB [Carbohydrate transport and metabolism]
- PA2159: hypothetical protein [Function unknown]
- PA2161: hypothetical protein [Function unknown]
- PA2163: 4-alpha-glucanotransferase [Carbohydrate transport and metabolism]
- PA2164: glycosyl hydrolase [Carbohydrate transport and metabolism]
- PA2165: glycogen synthase [Carbohydrate transport and metabolism]
- PA2166: hypothetical protein [Function unknown]
- PA2167: hypothetical protein [Function unknown]
- PA2168: hypothetical protein [Function unknown]
- PA2169: hypothetical protein [Function unknown]
- PA2171: hypothetical protein [Function unknown]
- PA2175: hypothetical protein
- PA2176: hypothetical protein [Function unknown]
- PA2177: sensor/response regulator hybrid protein [Signal transduction mechanisms]
- PA2180: hypothetical protein [Function unknown]
- PA2184: hypothetical protein [Function unknown]
- PA2190: hypothetical protein [Function unknown]
- pslN (PA2244): hypothetical protein [Replication, recombination and repair]
- PA2414: L-sorbosone dehydrogenase [Carbohydrate transport and metabolism]
- PA2415: hypothetical protein [Function unknown]
- PA2433: hypothetical protein
- PA2485: hypothetical protein
- PA2486: hypothetical protein
- PA2559a: hypothetical protein
- PA2562: hypothetical protein [Function unknown]
- PA2569: hypothetical protein
- PA2651: hypothetical protein [Function unknown]
- PA2708: hypothetical protein [Cell wall/membrane/envelope biogenesis]
- PA2747: hypothetical protein [Function unknown]
- PA2751: hypothetical protein [Function unknown]
- PA2754: hypothetical protein [Signal transduction mechanisms]
- PA2777: hypothetical protein [Inorganic ion transport and metabolism]
- PA2779: hypothetical protein
- PA2815: acyl-CoA dehydrogenase [Lipid transport and metabolism]
- PA2883: hypothetical protein [Function unknown]
- PA2895: hypothetical protein
- PA2896: RNA polymerase sigma factor [Transcription]
- PA2986: hypothetical protein [Cell wall/membrane/envelope biogenesis]
- PA2987: lipoprotein-releasing system ABC transporter ATP-binding protein [Defense mechanisms]
- PA2988: hypothetical protein [Cell wall/membrane/envelope biogenesis]
- PA3023: lipid kinase [Lipid transport and metabolism]
- PA3031: hypothetical protein [Function unknown]
- PA3040: hypothetical protein [Function unknown]
- PA3041: hypothetical protein [Function unknown]
- PA3042: hypothetical protein
- PA3069: hypothetical protein
- PA3273: hypothetical protein
- PA3274: hypothetical protein
- PA3369: hypothetical protein
- PA3371: hypothetical protein
- PA3403a: hypothetical protein [Function unknown]
- PA3459: glutamine amidotransferase [Amino acid transport and metabolism]
- PA3460: acetyltransferase [Coenzyme transport and metabolism]
- PA3461: hypothetical protein [Carbohydrate transport and metabolism]
- PA3598: hypothetical protein [Function unknown]
- PA3691: hypothetical protein [Cell wall/membrane/envelope biogenesis]
- lptF (PA3692): outer membrane porin F [Cell wall/membrane/envelope biogenesis]
- PA3733a: hypothetical protein [Function unknown]
- PA3739: sodium/hydrogen antiporter [Inorganic ion transport and metabolism]
- PA3788: hypothetical protein [Function unknown]
- PA3795: oxidoreductase [Energy production and conversion]
- PA3819: hypothetical protein [Function unknown]
- PA3886a: hypothetical protein
- PA3888: ABC transporter permease [Amino acid transport and metabolism]
- PA3889: ABC transporter [Cell wall/membrane/envelope biogenesis]
- PA3890: ABC transporter permease [Inorganic ion transport and metabolism]
- PA3891: ABC transporter ATP-binding protein [Amino acid transport and metabolism]
- PA3902: hypothetical protein [Function unknown]
- cioB (PA3929): cyanide insensitive terminal oxidase [Energy production and conversion]
- cioA (PA3930): cyanide insensitive terminal oxidase [Energy production and conversion]
- PA3945: hypothetical protein [Translation, ribosomal structure and biogenesis]
- PA3952: hypothetical protein [Function unknown]
- PA3962: hypothetical protein [Function unknown]
- PA4154: hypothetical protein [Signal transduction mechanisms]
- PA4171: protease [Function unknown]
- PA4172: nuclease [Replication, recombination and repair]
- ppgL (PA4204): gluconolactonase PpgL [Carbohydrate transport and metabolism]
- fppA (PA4295): Flp prepilin peptidase FppA [Post-translational modification, protein turnover,and chaperones]
- PA4311: hypothetical protein [Cell wall/membrane/envelope biogenesis]
- PA4312: hypothetical protein [Function unknown]
- PA4338: acyltransferase [Lipid transport and metabolism]
- PA4344: hydrolase [Function unknown]
- PA4345: hypothetical protein [Function unknown]
- PA4346: hypothetical protein
- PA4390: hypothetical protein [Cell wall/membrane/envelope biogenesis]
- PA4394: hypothetical protein [Cell wall/membrane/envelope biogenesis]
- PA4575: hypothetical protein
- PA4713: hypothetical protein [Function unknown]
- PA4738: hypothetical protein [Function unknown]
- PA4739: hypothetical protein [Function unknown]
- PA4785: acetyl-CoA acetyltransferase [Lipid transport and metabolism]
- PA4786: 3-ketoacyl-ACP reductase [Lipid transport and metabolism]
- PA4788: hypothetical protein [Lipid transport and metabolism]
- PA4880: bacterioferritin [Inorganic ion transport and metabolism]
- osmE (PA4876): OsmE family transcriptional regulator [Translation, ribosomal structure and biogenesis]
- PA4877: hypothetical protein [Function unknown]
- PA4879: hypothetical protein [Cell wall/membrane/envelope biogenesis]
- phaF (PA5060): polyhydroxyalkanoate synthesis protein PhaF [Function unknown]
- PA5061: hypothetical protein [Function unknown]
- PA5178: hypothetical protein [Function unknown]
- PA5182: hypothetical protein
- PA5183: hypothetical protein
- PA5212: hypothetical protein [Function unknown]
- algR (PA5261): alginate biosynthesis regulatory protein AlgR [Transcription]
- poxB (PA5297): pyruvate dehydrogenase [Amino acid transport and metabolism]
- PA5299: hypothetical protein [Energy production and conversion]
- PA5423: hypothetical protein [Function unknown]
- PA5424: hypothetical protein [Function unknown]
- PA5473: hypothetical protein [Inorganic ion transport and metabolism]
- PA5481: hypothetical protein [Function unknown]
- PA5482: hypothetical protein
- algB (PA5483): two-component response regulator AlgB [Signal transduction mechanisms]
- PA5484: two-component sensor [Signal transduction mechanisms]
- PA5526: hypothetical protein [Cell wall/membrane/envelope biogenesis]
